Organism: Caenorhabditis elegans
Source: Gene Ontology annotations
Aspect: biological process
Evidence codes: IBA biological aspect of ancestor

Genes annotated directly (1):
- nekl-4 (Serine/threonine-protein kinase D1044.8): involved in, IBA

Further genes annotated to more specific terms (20):
- lrr-1 (PIF1/LRR1 pleckstrin homology domain-containing protein)
- cdc-25.2 (M-phase inducer phosphatase;M-phase inducer phosphatase cdc-25.2)
- wee-1.3 (Membrane-associated tyrosine- and threonine-specific cdc2-inhibitory kinase wee-1.3)
- Y43D4A.6 (non-specific serine/threonine protein kinase)
- txt-2 (non-specific serine/threonine protein kinase)
- kin-34 (non-specific serine/threonine protein kinase)
- cdc-25.1 (M-phase inducer phosphatase cdc-25.1)
- cdt-2 (WD_REPEATS_REGION domain-containing protein)
- wee-1.1 (Membrane-associated tyrosine- and threonine-specific cdc2-inhibitory kinase wee-1.1)
- tres-1 (Treslin STD domain-containing protein)
- chk-1 (Serine/threonine-protein kinase chk-1)
- nabp-1 (GTP_EFTU_D2 domain-containing protein;OB domain-containing protein)
- cdc-25.4 (M-phase inducer phosphatase)
- hpr-17 (uncharacterized protein)
- sel-13 (Zinc finger protein 830)
- cdc-25.3 (M-phase inducer phosphatase cdc-25.3)
- kin-33 (Protein kinase domain-containing protein;non-specific serine/threonine protein kinase)
- cdk-1 (Cyclin-dependent kinase 1)
- mre-11 (Double-strand break repair protein mre-11)
- zfyv-19 (FYVE-type domain-containing protein)

GO term: regulation of cell cycle G2/M phase transition
Any signaling pathway that modulates the activity of a cell cycle cyclin-dependent protein kinase to modulate the switch from G2 phase to M phase of the cell cycle.
Identifier: GO:1902749
Parent terms: is a regulation of cell cycle phase transition
Regulates: regulates cell cycle G2/M phase transition
Child terms with annotated genes: regulation of G2/M transition of mitotic cell cycle (20); regulation of G2/MI transition of meiotic cell cycle (6); negative regulation of cell cycle G2/M phase transition (16); positive regulation of cell cycle G2/M phase transition (4)
